# NOTCH Signaling in Hepatocellular Carcinoma

Organism: Homo sapiens
Source: Enrichr library Elsevier Pathway Collection
Set type: genes taking part in a curated pathway
Resource: http://www.transgene.ru/disease-pathways/

Genes (24):
- CREBBP (CREB binding lysine acetyltransferase)
- FOS (Fos proto-oncogene, AP-1 transcription factor subunit)
- ADAM17 (ADAM metallopeptidase domain 17)
- NOTCH1 (notch receptor 1)
- EP300 (EP300 lysine acetyltransferase)
- TCF4 (transcription factor 4)
- CTNNB1 (catenin beta 1)
- DLL1 (delta like canonical Notch ligand 1)
- MYC (MYC proto-oncogene, bHLH transcription factor)
- TADA3 (transcriptional adaptor 3)
- SMAD3 (SMAD family member 3)
- MYSM1 (Myb like, SWIRM and MPN domains 1)
- SMAD4 (SMAD family member 4)
- JUN (Jun proto-oncogene, AP-1 transcription factor subunit)
- JAG2 (jagged canonical Notch ligand 2)
- TADA2A (transcriptional adaptor 2A)
- CREB1 (cAMP responsive element binding protein 1)
- LEF1 (lymphoid enhancer binding factor 1)
- DLL4 (delta like canonical Notch ligand 4)
- KAT2B (lysine acetyltransferase 2B)
- SMAD2 (SMAD family member 2)
- JAG1 (jagged canonical Notch ligand 1)
- KAT2A (lysine acetyltransferase 2A)
- SP1 (Sp1 transcription factor)
